# sleep

Organism: Caenorhabditis elegans
Source: Gene Ontology annotations
Aspect: biological process
Evidence codes: IEA electronic annotation; IGI genetic interaction; IMP mutant phenotype

Any process in which an organism enters and maintains a periodic, readily reversible state of reduced awareness and metabolic activity. Usually accompanied by physical relaxation, the onset of sleep in humans and other mammals is marked by a change in the electrical activity of the brain.

Genes annotated directly (21):
- acy-1 (adenylate cyclase): involved in, IMP PMID:18185515
- aptf-1 (Transcription factor aptf-1): involved in, IMP PMID:24184105
- daf-16 (Forkhead box protein O): involved in, IGI with lin-12 PMID:29523076; IGI with lag-2 PMID:29523076
- egl-4 (cGMP-dependent protein kinase;cGMP-dependent protein kinase egl-4): involved in, IMP PMID:18185515
- flp-11 (SPLDEEDFAPESPLQ-amide): involved in, IMP PMID:26949257
- flp-18 (SVPGVLRF-amide 3): involved in, IMP PMID:23764289
- flp-2 (SPREPIRF-amide): involved in, IGI with npr-1 (part of WBbt:0000039) PMID:27585848
- flp-21 (GLGPRPLRF-amide): involved in, IMP PMID:23764289
- frpr-18 (FMRFamide peptide receptor frpr-18): involved in, IGI with npr-1 (part of WBbt:0000039) PMID:27585848
- jnk-1 (Stress-activated protein kinase jnk-1): involved in, IGI with daf-16 PMID:29523076; IMP PMID:29523076
- lag-2 (Protein lag-2): involved in, IMP PMID:29523076
- let-23 (Receptor tyrosine-protein kinase let-23;receptor protein-tyrosine kinase): involved in, IMP PMID:17891142
- lin-12 (lin-12/Notch intracellular domain): involved in, IMP PMID:29523076
- lin-3 (EGF-like domain-containing protein;Protein lin-3): involved in, IMP PMID:17891142
- nlp-8 (SFDRMGGTEFGLM): involved in, IGI with flp-24, flp-13 PMID:27546573
- npr-1 (Neuropeptide receptor npr-1): involved in, IMP PMID:23764289; IMP (part of WBls:0000039) PMID:27585848
- pde-4 (Phosphodiesterase;putative 3',5'-cyclic-AMP phosphodiesterase pde-4): involved in, IMP PMID:18185515
- pdf-1 (Pigment dispersing factor homolog pdf-1): involved in, IMP PMID:23764289; IGI with npr-1 (part of WBls:0000039) PMID:27585848
- pdfr-1 (Calcitonin receptor-like protein 1): involved in, IMP PMID:23764289
- plc-3 (1-phosphatidylinositol 4,5-bisphosphate phosphodiesterase gamma plc-3): involved in, IMP PMID:17891142
- unc-16 (JNK-interacting protein): involved in, IMP PMID:29523076

Genes annotated directly: involved in, IEA (9):
C07A12.18, C15H9.9, C27A2.8, F36H9.7, F46C5.4, K11H12.6, K11H12.7, nssp-70, sssh-1

Identifier: GO:0030431
Parent terms: is a multicellular organismal process
